GO term: podocyte differentiation
Species: Homo sapiens
Database: Gene Ontology annotations
Description: The process in which a relatively unspecialized cell acquires specialized features of a glomerular visceral epithelial cell. A glomerular visceral epithelial cell is a specialized epithelial cell that contains 'feet' that interdigitate with the 'feet' of other glomerular epithelial cells.
Identifier: GO:0072112
Synonyms: glomerular visceral epithelial cell differentiation
Parent terms: is a renal filtration cell differentiation; is a glomerular epithelial cell differentiation
Child terms with annotated genes: podocyte development (8); metanephric podocyte differentiation (1)
Aspect: biological process
Evidence codes: IBA biological aspect of ancestor; IEA electronic annotation; IMP mutant phenotype; ISS sequence or structural similarity

Genes annotated directly (8):
- PTPRO (protein tyrosine phosphatase receptor type O): involved in, ISS; IBA; IEA
- EDNRA (endothelin receptor type A): involved in, IEA
- CD24 (CD24 molecule): involved in, IMP PMID:19092120
- BASP1 (brain abundant membrane attached signal protein 1): involved in, ISS; IEA
- PROM1 (prominin 1): involved in, IMP PMID:19092120
- KLF15 (KLF transcription factor 15): involved in, ISS; IEA
- WT1 (WT1 transcription factor): involved in, ISS
- EDN1 (endothelin 1): involved in, IEA

Further genes annotated to more specific terms (8):
- IQGAP1 (IQ motif containing GTPase activating protein 1)
- JAG1 (jagged canonical Notch ligand 1)
- MAGI2 (membrane associated guanylate kinase, WW and PDZ domain containing 2)
- MYO1E (myosin IE)
- NOTCH2 (notch receptor 2)
- NPHS1 (NPHS1 adhesion molecule, nephrin)
- NPHS2 (NPHS2 stomatin family member, podocin)
- PODXL (podocalyxin like)
